Organism: Arabidopsis thaliana
Source: Gene Ontology annotations
Aspect: biological process
Evidence codes: EXP inferred from experiment

Genes annotated directly (1):
- SOBIR1 (Leucine-rich repeat protein kinase family protein): involved in, EXP PMID:23716655

Further genes annotated to more specific terms (5):
- RPS5 (Disease resistance protein (CC-NBS-LRR class) family)
- CERK1 (chitin elicitor receptor kinase 1)
- AT2G45180 (Bifunctional inhibitor/lipid-transfer protein/seed storage 2S albumin superfamily protein)
- RPS2
- LYK3 (protein kinase family protein / peptidoglycan-binding LysM domain-containing protein)

GO term: immune response-regulating cell surface receptor signaling pathway
The series of molecular signals initiated by an extracellular ligand binding to a receptor on the surface of the target cell capable of activating, perpetuating, or inhibiting an immune response.
Identifier: GO:0002768
Synonyms: immune response-regulating cell surface receptor signalling pathway
Parent terms: is a immune response-regulating signaling pathway; is a cell surface receptor signaling pathway
Child terms with annotated genes: immune response-activating cell surface receptor signaling pathway (5)
